Relations of Homo sapiens PROCR in MSigDB transcription factor motif sets, through Pathway Commons

PROCR has its expression controlled by GFI1; JUN; NFE2; PAX4.